# pentaacetyl geniposide

Organism: Homo sapiens
Source: Harmonizome dataset CTD Gene-Chemical Interactions
Set type: chemical
Association: gene-chemical associations by manual literature curation
Measurement: association by literature curation

Genes (11):
CASP3 FASLG FOS JUN MAPK1 MAPK3 MAPK8 MAPK9 MMP2 NGF NGFR

Link: http://ctdbase.org/detail.go?type=chem&acc=C074968
